# immunodeficiency 46

Organism: Rattus norvegicus
Source: Rat Genome Database disease ontology annotations
Evidence codes: ISO sequence orthology

A combined T cell and B cell immunodeficiency characterized by hypo- or agammaglobulinemia, normal lymphocyte counts, intermittent neutropenia, intermittent thrombocytopenia, decreased numbers of memory B cells, impaired immunoglobulin class-switching, and decreased proliferative responses of T cells that has material basis in homozygous or compound heterozygous mutation in the TFRC gene on chromosome 3q29.

Genes annotated directly (1):
- Tfrc (transferrin receptor): ISO from OMIM; ISO from ClinVar PMID:17576681

Identifier: DOID:0111948
Synonyms: CID due to TFRC deficiency; combined immunodeficiency due to TFRC deficiency; IMD46; TFRC-related combined immunodeficiency; TFRC-RELATED CONDITION
Parent terms: is a autosomal recessive disease; is a combined T cell and B cell immunodeficiency
